Cell type: KLRF+ natural killer cell, Bile duct, Cholangiocarcinoma
Species: Homo sapiens
Database: CellMarker 2.0
Papers: PNOC Expressed by B Cells in Cholangiocarcinoma Was Survival Related and LAIR2 Could Be a T Cell Exhaustion Biomarker in Tumor Microenvironment: Characterization of Immune Microenvironment Combining Single-Cell and Bulk Sequencing Technology. Frontiers in immunology 2021 (PMID 33841428)
Tissue: Bile duct
Condition: Cholangiocarcinoma

Marker genes (13):
- CD3D (CD3 delta subunit of T-cell receptor complex): experiment (PMID 33841428)
- CD69 (CD69 molecule): experiment (PMID 33841428)
- CD8A (CD8 subunit alpha): experiment (PMID 33841428)
- CD8B (CD8 subunit beta): experiment (PMID 33841428)
- GZMA (granzyme A): experiment (PMID 33841428)
- GZMB (granzyme B): experiment (PMID 33841428)
- GZMH (granzyme H): experiment (PMID 33841428)
- GZMK (granzyme K): experiment (PMID 33841428)
- IFNG (interferon gamma): experiment (PMID 33841428)
- IL11R: experiment (PMID 33841428)
- KLRF1 (killer cell lectin like receptor F1): experiment (PMID 33841428)
- PRF5: experiment (PMID 33841428)
- TIGIT (T cell immunoreceptor with Ig and ITIM domains): experiment (PMID 33841428)
